# ZFHX4

Organism: Homo sapiens
Source: miEAA, TransmiR Transcription factors precursor

microRNAs (1):
- hsa-mir-4485
